Organism: Homo sapiens
Source: miEAA, GO Annotations indirect mature

microRNAs (1593):
hsa-miR-6780b-5p, hsa-miR-4745-5p, hsa-miR-7156-3p, hsa-miR-650, hsa-miR-4699-5p, hsa-miR-6878-5p, hsa-miR-2054, hsa-miR-3691-3p, hsa-miR-4722-5p, hsa-miR-7151-3p, hsa-miR-6780a-5p, hsa-miR-374b-5p, hsa-miR-8081, hsa-miR-466, hsa-miR-323a-5p, hsa-miR-876-5p, hsa-miR-3164, hsa-miR-6132, hsa-miR-5581-3p, hsa-miR-514b-5p, hsa-miR-5581-5p, hsa-miR-8057, hsa-miR-30a-3p, hsa-miR-4799-5p, hsa-miR-5571-5p,
hsa-miR-6879-5p, hsa-miR-10a-5p, hsa-miR-296-3p, hsa-miR-4421, hsa-miR-4726-5p, hsa-miR-6743-3p, hsa-miR-6821-3p, hsa-miR-1304-5p, hsa-miR-4327, hsa-miR-6819-5p, hsa-miR-4644, hsa-miR-509-3-5p, hsa-miR-188-5p, hsa-miR-218-1-3p, hsa-miR-3909, hsa-miR-548s, hsa-miR-6846-5p, hsa-miR-222-3p, hsa-miR-3913-3p, hsa-miR-3194-5p, hsa-miR-487a-3p, hsa-miR-6805-5p, hsa-miR-6795-5p, hsa-miR-512-5p, hsa-miR-586,
hsa-miR-548e-3p, hsa-miR-711, hsa-miR-1265, hsa-miR-6794-5p, hsa-miR-4504, hsa-miR-4651, hsa-miR-1343-5p, hsa-miR-3941, hsa-miR-1323, hsa-miR-6736-3p, hsa-miR-1287-5p, hsa-miR-3665, hsa-miR-6789-5p, hsa-miR-6759-5p, hsa-miR-6894-5p, hsa-miR-2110, hsa-miR-1185-2-3p, hsa-miR-4446-5p, hsa-miR-5197-5p, hsa-miR-6791-3p, hsa-miR-361-5p, hsa-miR-182-3p, hsa-miR-6852-3p, hsa-miR-664b-3p, hsa-miR-3685,
hsa-miR-541-3p, hsa-miR-6849-3p, hsa-miR-6807-5p, hsa-miR-183-3p, hsa-miR-4649-5p, hsa-miR-1228-5p, hsa-miR-4283, hsa-miR-6515-5p, hsa-miR-5582-5p, hsa-miR-6835-3p, hsa-miR-579-3p, hsa-miR-3154, hsa-miR-15a-3p, hsa-miR-9-3p, hsa-miR-345-3p, hsa-miR-630, hsa-miR-6813-5p, hsa-miR-142-5p, hsa-miR-9500, hsa-miR-150-5p, hsa-miR-6720-5p, hsa-miR-6876-5p, hsa-miR-4728-5p, hsa-miR-373-5p, hsa-miR-3934-5p,
hsa-miR-4797-3p, hsa-miR-3918, hsa-miR-383-3p, hsa-miR-3187-5p, hsa-miR-384, hsa-miR-3152-3p, hsa-miR-3678-3p, hsa-miR-4310, hsa-miR-1249-5p, hsa-miR-549a-3p, hsa-miR-573, hsa-miR-548g-3p, hsa-miR-495-3p, hsa-miR-6885-3p, hsa-miR-6753-3p, hsa-miR-146a-5p, hsa-miR-555, hsa-miR-3529-3p, hsa-miR-6741-5p, hsa-miR-625-5p, hsa-miR-3151-5p, hsa-miR-382-3p, hsa-miR-494-3p, hsa-miR-6848-5p, hsa-miR-5187-3p,
hsa-miR-3916, hsa-miR-605-5p, hsa-miR-92a-3p, hsa-miR-6744-3p, hsa-miR-106b-5p, hsa-miR-7108-3p, hsa-let-7f-5p, hsa-miR-5699-5p, hsa-miR-376c-5p, hsa-miR-6870-5p, hsa-miR-4481, hsa-miR-3074-5p, hsa-miR-3180-3p, hsa-miR-4796-3p, hsa-miR-4273, hsa-miR-299-3p, hsa-miR-206, hsa-miR-320c, hsa-miR-32-3p, hsa-miR-943, hsa-miR-5591-5p, hsa-miR-6129, hsa-miR-512-3p, hsa-miR-302c-5p, hsa-miR-937-5p,
hsa-miR-3657, hsa-miR-10a-3p, hsa-miR-3127-5p, hsa-miR-548aq-3p, hsa-miR-380-3p, hsa-miR-515-5p, hsa-miR-3675-3p, hsa-miR-6895-3p, hsa-miR-645, hsa-miR-219a-5p, hsa-miR-6128, hsa-miR-4732-3p, hsa-miR-130a-3p, hsa-miR-3675-5p, hsa-miR-4306, hsa-miR-133a-5p, hsa-miR-4473, hsa-miR-378c, hsa-miR-6856-5p, hsa-miR-3202, hsa-miR-5186, hsa-miR-3914, hsa-miR-499b-3p, hsa-miR-6891-5p, hsa-miR-4433a-3p,
hsa-miR-146a-3p, hsa-miR-6862-3p, hsa-miR-1276, hsa-miR-2276-3p, hsa-miR-3606-5p, hsa-miR-4763-5p, hsa-miR-4662a-5p, hsa-miR-513c-5p, hsa-miR-30c-2-3p, hsa-miR-190a-3p, hsa-miR-4286, hsa-miR-4669, hsa-miR-4711-3p, hsa-miR-516a-5p, hsa-miR-4448, hsa-miR-616-5p, hsa-miR-181b-2-3p, hsa-miR-1296-3p, hsa-miR-548q, hsa-miR-6716-5p, hsa-miR-1260a, hsa-miR-670-5p, hsa-miR-511-5p, hsa-miR-26a-2-3p, hsa-miR-26b-5p,
hsa-miR-214-5p, hsa-miR-6134, hsa-miR-7855-5p, hsa-miR-6751-5p, hsa-miR-6857-3p, hsa-miR-3689a-5p, hsa-miR-4726-3p, hsa-miR-4436b-5p, hsa-miR-6793-3p, hsa-miR-376a-3p, hsa-miR-4522, hsa-miR-3124-5p, hsa-miR-186-3p, hsa-miR-4639-3p, hsa-miR-4797-5p, hsa-miR-4470, hsa-miR-6801-3p, hsa-miR-4668-5p, hsa-miR-10b-5p, hsa-miR-4742-3p, hsa-miR-1252-5p, hsa-miR-1293, hsa-miR-4422, hsa-miR-1299, hsa-miR-4758-3p,
hsa-miR-2392, hsa-let-7b-3p, hsa-miR-3614-5p, hsa-miR-365a-3p, hsa-miR-548f-5p, hsa-miR-5187-5p, hsa-miR-548aj-5p, hsa-miR-3180, hsa-miR-367-3p, hsa-miR-6779-5p, hsa-miR-96-5p, hsa-miR-499a-3p, hsa-miR-362-3p, hsa-miR-646, hsa-miR-877-5p, hsa-miR-152-3p, hsa-miR-1262, hsa-miR-7112-3p, hsa-miR-4271, hsa-miR-548ah-5p, hsa-miR-6511a-5p, hsa-miR-219b-3p, hsa-miR-3160-5p, hsa-miR-363-5p, hsa-miR-4733-5p,
hsa-miR-7110-3p, hsa-miR-7975, hsa-miR-6779-3p, hsa-miR-1252-3p, hsa-miR-223-5p, hsa-miR-455-5p, hsa-miR-3672, hsa-miR-4779, hsa-miR-6847-5p, hsa-miR-7152-5p, hsa-miR-3975, hsa-miR-296-5p, hsa-miR-500b-3p, hsa-miR-4698, hsa-miR-6736-5p, hsa-miR-497-3p, hsa-miR-7847-3p, hsa-miR-532-3p, hsa-miR-198, hsa-miR-3926, hsa-miR-300, hsa-miR-301a-3p, hsa-miR-1202, hsa-miR-4755-3p, hsa-miR-548aw,
hsa-miR-3913-5p, hsa-miR-4262, hsa-miR-627-5p, hsa-miR-7515, hsa-miR-22-3p, hsa-miR-4684-5p, hsa-miR-3622a-5p, hsa-miR-676-3p, hsa-miR-6859-3p, hsa-miR-542-3p, hsa-miR-6127, hsa-miR-3910, hsa-let-7e-5p, hsa-miR-4790-5p, hsa-miR-6727-5p, hsa-miR-199b-5p, hsa-miR-4768-5p, hsa-miR-940, hsa-miR-211-3p, hsa-miR-6774-5p, hsa-miR-1255a, hsa-miR-4789-5p, hsa-miR-7113-3p, hsa-miR-643, hsa-miR-939-3p,
hsa-miR-3622a-3p, hsa-miR-496, hsa-miR-6799-5p, hsa-miR-216a-3p, hsa-miR-143-5p, hsa-miR-6783-5p, hsa-miR-4690-5p, hsa-miR-508-5p, hsa-miR-3617-5p, hsa-miR-6867-5p, hsa-miR-4793-5p, hsa-miR-8053, hsa-miR-6830-5p, hsa-let-7g-5p, hsa-miR-6748-5p, hsa-miR-374a-5p, hsa-miR-199a-5p, hsa-miR-6873-3p, hsa-miR-4680-5p, hsa-miR-6787-3p, hsa-miR-548h-3p, hsa-miR-628-5p, hsa-miR-493-5p, hsa-miR-3942-3p, hsa-miR-4263,
hsa-miR-6839-5p, hsa-miR-412-3p, hsa-miR-548au-3p, hsa-miR-6810-3p, hsa-let-7a-3p, hsa-miR-8060, hsa-let-7c-5p, hsa-miR-3147, hsa-miR-548d-3p, hsa-miR-6878-3p, hsa-miR-3605-5p, hsa-miR-6768-5p, hsa-miR-6504-3p, hsa-miR-337-3p, hsa-miR-670-3p, hsa-miR-181a-2-3p, hsa-miR-2276-5p, hsa-miR-4326, hsa-miR-548t-3p, hsa-miR-3680-3p, hsa-miR-4747-5p, hsa-miR-4751, hsa-miR-5193, hsa-miR-519e-5p, hsa-miR-6754-3p,
hsa-miR-3689a-3p, hsa-miR-642a-5p, hsa-miR-548ae-3p, hsa-miR-518c-5p, hsa-miR-4521, hsa-miR-3612, hsa-miR-1228-3p, hsa-miR-4754, hsa-miR-499a-5p, hsa-miR-133a-3p, hsa-miR-3614-3p, hsa-miR-146b-3p, hsa-miR-4324, hsa-miR-4432, hsa-miR-4749-3p, hsa-miR-510-3p, hsa-miR-335-5p, hsa-miR-6766-5p, hsa-miR-96-3p, hsa-miR-1224-3p, hsa-miR-3692-3p, hsa-miR-708-5p, hsa-miR-373-3p, hsa-miR-760, hsa-miR-649,
hsa-miR-4676-5p, hsa-miR-6510-3p, hsa-miR-181c-5p, hsa-miR-423-3p, hsa-miR-3126-5p, hsa-miR-3197, hsa-miR-509-3p, hsa-miR-140-3p, hsa-miR-548n, hsa-miR-4694-3p, hsa-miR-138-2-3p, hsa-miR-5699-3p, hsa-miR-5688, hsa-miR-6780b-3p, hsa-miR-4434, hsa-miR-6744-5p, hsa-miR-4252, hsa-miR-3186-5p, hsa-miR-4653-3p, hsa-miR-924, hsa-miR-4789-3p, hsa-miR-4259, hsa-miR-3139, hsa-miR-4427, hsa-miR-33b-5p,
hsa-miR-382-5p, hsa-miR-6765-5p, hsa-miR-421, hsa-miR-326, hsa-miR-1268a, hsa-miR-302e, hsa-miR-6734-3p, hsa-miR-6083, hsa-miR-4757-5p, hsa-miR-6857-5p, hsa-miR-6741-3p, hsa-miR-6800-3p, hsa-miR-7159-3p, hsa-miR-4534, hsa-miR-2355-5p, hsa-miR-6509-3p, hsa-miR-6729-5p, hsa-miR-3606-3p, hsa-miR-1226-3p, hsa-miR-128-2-5p, hsa-miR-330-5p, hsa-miR-558, hsa-miR-548an, hsa-miR-574-5p, hsa-miR-4795-3p,
hsa-miR-624-5p, hsa-miR-301b-5p, hsa-miR-4695-3p, hsa-miR-34b-5p, hsa-miR-889-3p, hsa-miR-5584-3p, hsa-miR-140-5p, hsa-miR-590-3p, hsa-miR-3689e, hsa-miR-1290, hsa-miR-4433a-5p, hsa-miR-4500, hsa-miR-503-5p, hsa-miR-936, hsa-miR-1972, hsa-miR-6722-5p, hsa-miR-449b-3p, hsa-miR-155-5p, hsa-miR-3681-3p, hsa-miR-892b, hsa-miR-30a-5p, hsa-miR-3183, hsa-miR-4447, hsa-miR-1273h-5p, hsa-miR-6879-3p,
hsa-miR-193b-3p, hsa-miR-148a-3p, hsa-miR-6837-3p, hsa-miR-1292-5p, hsa-miR-5087, hsa-miR-6883-5p, hsa-miR-3135b, hsa-miR-657, hsa-miR-8087, hsa-miR-548ah-3p, hsa-miR-3689c, hsa-miR-95-5p, hsa-miR-4484, hsa-miR-6724-5p, hsa-miR-1275, hsa-miR-7151-5p, hsa-miR-6739-5p, hsa-miR-4267, hsa-let-7f-2-3p, hsa-miR-4769-3p, hsa-miR-30b-5p, hsa-miR-1915-3p, hsa-miR-128-3p, hsa-miR-874-5p, hsa-miR-3145-3p,
hsa-miR-200b-5p, hsa-miR-4533, hsa-miR-633, hsa-miR-1236-3p, hsa-miR-877-3p, hsa-miR-3163, hsa-miR-5787, hsa-miR-5089-5p, hsa-miR-6833-3p, hsa-miR-6756-3p, hsa-miR-507, hsa-miR-4671-3p, hsa-miR-6748-3p, hsa-miR-4690-3p, hsa-miR-34c-5p, hsa-miR-302a-3p, hsa-miR-1267, hsa-miR-193a-3p, hsa-miR-92a-2-5p, hsa-miR-1250-3p, hsa-miR-4659b-3p, hsa-miR-3143, hsa-miR-561-5p, hsa-miR-3616-3p, hsa-miR-329-3p,
hsa-miR-144-3p, hsa-miR-4723-5p, hsa-miR-5008-5p, hsa-miR-6830-3p, hsa-miR-3616-5p, hsa-miR-378a-3p, hsa-miR-548c-3p, hsa-miR-1207-5p, hsa-miR-4535, hsa-miR-5681b, hsa-miR-5586-3p, hsa-miR-8065, hsa-miR-3674, hsa-miR-4732-5p, hsa-miR-5702, hsa-miR-4330, hsa-miR-2278, hsa-miR-195-3p, hsa-miR-216a-5p, hsa-miR-21-3p, hsa-miR-548j-3p, hsa-miR-1224-5p, hsa-miR-3928-3p, hsa-miR-8058, hsa-miR-4634,
hsa-miR-8485, hsa-miR-3116, hsa-miR-3907, hsa-miR-9-5p, hsa-miR-4325, hsa-miR-425-5p, hsa-miR-6733-3p, hsa-miR-506-5p, hsa-miR-651-3p, hsa-miR-1286, hsa-miR-7974, hsa-miR-3919, hsa-miR-525-5p, hsa-miR-4722-3p, hsa-miR-4450, hsa-miR-28-3p, hsa-miR-6842-5p, hsa-miR-3671, hsa-miR-4301, hsa-miR-6815-3p, hsa-miR-5696, hsa-miR-3691-5p, hsa-miR-485-5p, hsa-miR-6797-5p, hsa-miR-152-5p,
hsa-miR-4506, hsa-miR-6715a-3p, hsa-miR-99a-5p, hsa-miR-6787-5p, hsa-miR-561-3p, hsa-miR-5681a, hsa-miR-520h, hsa-miR-211-5p, hsa-miR-7-2-3p, hsa-miR-642b-3p, hsa-miR-3065-5p, hsa-miR-4516, hsa-miR-6735-3p, hsa-miR-1184, hsa-miR-4488, hsa-miR-197-3p, hsa-miR-4464, hsa-miR-32-5p, hsa-miR-3659, hsa-miR-26a-5p, hsa-miR-574-3p, hsa-miR-4798-3p, hsa-miR-1185-5p, hsa-miR-1227-5p, hsa-miR-6715b-3p,
hsa-miR-19b-3p, hsa-miR-3175, hsa-miR-6731-5p, hsa-miR-181d-5p, hsa-miR-526b-5p, hsa-miR-513c-3p, hsa-miR-520g-3p, hsa-miR-200a-5p, hsa-miR-511-3p, hsa-miR-3682-3p, hsa-miR-181b-5p, hsa-miR-4713-5p, hsa-miR-619-5p, hsa-miR-302a-5p, hsa-miR-505-3p, hsa-miR-153-5p, hsa-miR-4656, hsa-miR-127-5p, hsa-miR-4518, hsa-miR-149-3p, hsa-miR-340-5p, hsa-miR-4652-3p, hsa-miR-378i, hsa-miR-589-5p, hsa-miR-888-3p,
hsa-miR-5690, hsa-miR-641, hsa-miR-6512-3p, hsa-miR-4469, hsa-miR-1908-5p, hsa-miR-4761-5p, hsa-miR-4441, hsa-miR-6806-5p, hsa-miR-4772-3p, hsa-miR-4449, hsa-miR-6763-5p, hsa-miR-607, hsa-miR-6890-3p, hsa-miR-642a-3p, hsa-miR-6758-5p, hsa-miR-4753-3p, hsa-miR-6769b-3p, hsa-miR-6869-5p, hsa-miR-6803-5p, hsa-miR-3911, hsa-miR-339-5p, hsa-miR-4539, hsa-miR-6844, hsa-miR-599, hsa-miR-7703,
hsa-miR-6133, hsa-miR-134-5p, hsa-miR-6788-5p, hsa-miR-665, hsa-miR-744-3p, hsa-miR-3184-5p, hsa-miR-4529-5p, hsa-miR-363-3p, hsa-miR-4672, hsa-miR-455-3p, hsa-miR-99b-3p, hsa-miR-3167, hsa-miR-6791-5p, hsa-miR-8070, hsa-miR-493-3p, hsa-miR-942-5p, hsa-miR-212-3p, hsa-miR-4696, hsa-miR-6773-3p, hsa-miR-6500-3p, hsa-miR-154-5p, hsa-miR-4768-3p, hsa-miR-4525, hsa-miR-500b-5p, hsa-miR-548ap-3p,
hsa-miR-1251-3p, hsa-miR-4762-3p, hsa-miR-6739-3p, hsa-miR-4442, hsa-miR-4649-3p, hsa-miR-210-3p, hsa-miR-4645-3p, hsa-miR-7854-3p, hsa-let-7i-5p, hsa-miR-192-5p, hsa-miR-4505, hsa-miR-5000-5p, hsa-miR-6889-3p, hsa-miR-4438, hsa-miR-504-5p, hsa-miR-4482-3p, hsa-miR-548am-3p, hsa-miR-203a-5p, hsa-miR-7852-3p, hsa-miR-2909, hsa-miR-450a-1-3p, hsa-miR-183-5p, hsa-miR-548o-3p, hsa-miR-17-5p, hsa-miR-449b-5p,
hsa-miR-4736, hsa-miR-6809-3p, hsa-miR-3178, hsa-miR-4437, hsa-miR-452-5p, hsa-miR-6130, hsa-miR-5704, hsa-miR-149-5p, hsa-miR-1343-3p, hsa-miR-1305, hsa-miR-593-3p, hsa-miR-4280, hsa-miR-658, hsa-miR-8063, hsa-miR-548g-5p, hsa-miR-6752-5p, hsa-miR-802, hsa-miR-6893-3p, hsa-miR-655-5p, hsa-miR-4707-5p, hsa-miR-6760-5p, hsa-miR-126-5p, hsa-miR-4659a-3p, hsa-miR-891b, hsa-miR-7977,
hsa-miR-7851-3p, hsa-miR-887-5p, hsa-miR-18a-5p, hsa-miR-6881-5p, hsa-miR-6745, hsa-miR-4756-5p, hsa-miR-486-3p, hsa-miR-4429, hsa-miR-4716-3p, hsa-miR-6824-5p, hsa-miR-1227-3p, hsa-miR-520e-3p, hsa-miR-6738-5p, hsa-miR-27a-5p, hsa-miR-1976, hsa-miR-2861, hsa-miR-6715b-5p, hsa-miR-133b, hsa-miR-2681-3p, hsa-miR-4681, hsa-miR-510-5p, hsa-miR-4752, hsa-miR-3159, hsa-miR-6769a-5p, hsa-miR-548aa,
hsa-miR-4714-3p, hsa-miR-125a-5p, hsa-miR-4776-5p, hsa-miR-155-3p, hsa-miR-4436b-3p, hsa-miR-4771, hsa-miR-5197-3p, hsa-miR-3140-5p, hsa-miR-489-5p, hsa-miR-302b-5p, hsa-miR-182-5p, hsa-miR-196a-5p, hsa-miR-6894-3p, hsa-miR-1266-5p, hsa-miR-30c-5p, hsa-miR-27b-3p, hsa-miR-6514-5p, hsa-miR-6721-5p, hsa-miR-4685-3p, hsa-miR-548as-3p, hsa-miR-4693-5p, hsa-miR-4711-5p, hsa-miR-519d-3p, hsa-miR-6851-5p, hsa-miR-4667-5p,
hsa-miR-34b-3p, hsa-miR-6798-5p, hsa-miR-25-5p, hsa-miR-653-3p, hsa-miR-6877-5p, hsa-miR-6747-3p, hsa-miR-7158-3p, hsa-miR-4468, hsa-miR-4692, hsa-miR-661, hsa-miR-205-3p, hsa-miR-6863, hsa-miR-367-5p, hsa-miR-1288-5p, hsa-miR-766-3p, hsa-miR-6838-5p, hsa-miR-3201, hsa-miR-585-3p, hsa-let-7f-1-3p, hsa-miR-222-5p, hsa-miR-143-3p, hsa-miR-6771-3p, hsa-miR-885-5p, hsa-miR-185-5p, hsa-miR-3652,
hsa-miR-15b-5p, hsa-miR-92a-1-5p, hsa-miR-1264, hsa-miR-548ay-3p, hsa-miR-4703-5p, hsa-miR-6771-5p, hsa-miR-6514-3p, hsa-miR-7107-3p, hsa-miR-6726-5p, hsa-miR-2277-3p, hsa-miR-4680-3p, hsa-miR-6815-5p, hsa-miR-4670-5p, hsa-miR-4748, hsa-miR-548x-5p, hsa-miR-889-5p, hsa-miR-2115-3p, hsa-miR-3664-5p, hsa-miR-6782-5p, hsa-miR-1233-3p, hsa-miR-6751-3p, hsa-miR-1301-3p, hsa-miR-125b-5p, hsa-miR-675-5p, hsa-miR-8089,
hsa-miR-4673, hsa-miR-200b-3p, hsa-miR-132-3p, hsa-miR-4314, hsa-miR-7110-5p, hsa-miR-6875-3p, hsa-miR-514a-5p, hsa-miR-378j, hsa-miR-362-5p, hsa-miR-5590-5p, hsa-miR-7111-5p, hsa-miR-3124-3p, hsa-miR-1296-5p, hsa-miR-508-3p, hsa-miR-3689b-5p, hsa-miR-640, hsa-miR-372-5p, hsa-miR-187-5p, hsa-miR-5004-5p, hsa-miR-223-3p, hsa-miR-7150, hsa-miR-6860, hsa-miR-4519, hsa-miR-500a-3p, hsa-miR-122-3p,
hsa-miR-34c-3p, hsa-miR-23b-3p, hsa-miR-4753-5p, hsa-miR-7845-5p, hsa-miR-597-3p, hsa-miR-6737-5p, hsa-miR-26a-1-3p, hsa-miR-4486, hsa-miR-6515-3p, hsa-miR-6778-5p, hsa-miR-6832-3p, hsa-miR-7843-3p, hsa-miR-302b-3p, hsa-miR-6783-3p, hsa-miR-490-3p, hsa-miR-139-3p, hsa-miR-551b-5p, hsa-miR-671-5p, hsa-miR-3615, hsa-miR-769-5p, hsa-miR-4266, hsa-miR-6730-5p, hsa-miR-522-3p, hsa-miR-2052, hsa-miR-4297,
hsa-miR-6845-5p, hsa-miR-4787-5p, hsa-miR-22-5p, hsa-miR-450b-5p, hsa-miR-1324, hsa-miR-124-3p, hsa-miR-205-5p, hsa-miR-7109-5p, hsa-miR-5590-3p, hsa-miR-5582-3p, hsa-miR-1233-5p, hsa-miR-519a-3p, hsa-miR-6079, hsa-miR-6784-3p, hsa-miR-2116-5p, hsa-miR-4687-3p, hsa-miR-30d-3p, hsa-miR-369-3p, hsa-miR-548ai, hsa-miR-920, hsa-miR-542-5p, hsa-miR-148b-5p, hsa-miR-2681-5p, hsa-miR-4269, hsa-miR-29b-1-5p,
hsa-miR-1183, hsa-miR-4638-3p, hsa-miR-302d-5p, hsa-miR-608, hsa-miR-513b-3p, hsa-miR-4483, hsa-miR-578, hsa-miR-4733-3p, hsa-miR-8082, hsa-miR-4632-5p, hsa-miR-6880-5p, hsa-miR-744-5p, hsa-miR-3122, hsa-miR-644a, hsa-miR-6511a-3p, hsa-miR-409-5p, hsa-miR-6072, hsa-miR-325, hsa-miR-3977, hsa-miR-29c-3p, hsa-miR-3189-5p, hsa-miR-3161, hsa-miR-1304-3p, hsa-miR-7107-5p, hsa-miR-29a-3p,
hsa-miR-483-3p, hsa-miR-221-5p, hsa-miR-4477b, hsa-miR-4658, hsa-miR-340-3p, hsa-miR-135a-5p, hsa-miR-4746-3p, hsa-miR-100-5p, hsa-miR-6841-5p, hsa-miR-5010-5p, hsa-miR-320a-3p, hsa-let-7d-5p, hsa-miR-4782-5p, hsa-miR-2355-3p, hsa-miR-122b-5p, hsa-miR-6506-5p, hsa-miR-16-2-3p, hsa-miR-1273h-3p, hsa-miR-1229-5p, hsa-miR-3155a, hsa-miR-506-3p, hsa-miR-5698, hsa-miR-4708-5p, hsa-miR-6746-5p, hsa-miR-5692b,
hsa-miR-6840-3p, hsa-miR-4311, hsa-miR-675-3p, hsa-miR-6884-5p, hsa-miR-4493, hsa-miR-4799-3p, hsa-miR-19a-3p, hsa-miR-1245b-3p, hsa-miR-4755-5p, hsa-miR-1913, hsa-miR-4277, hsa-miR-5706, hsa-miR-576-5p, hsa-miR-4712-3p, hsa-miR-6811-5p, hsa-miR-3679-5p, hsa-miR-6125, hsa-miR-6796-3p, hsa-miR-1307-3p, hsa-miR-3179, hsa-miR-4537, hsa-miR-329-5p, hsa-miR-4725-3p, hsa-miR-7114-5p, hsa-miR-6513-5p,
hsa-miR-6877-3p, hsa-miR-4436a, hsa-miR-5693, hsa-miR-1255b-5p, hsa-miR-20a-5p, hsa-miR-758-3p, hsa-miR-7160-3p, hsa-miR-7-5p, hsa-miR-302d-3p, hsa-miR-6873-5p, hsa-miR-370-3p, hsa-miR-4720-5p, hsa-miR-320d, hsa-miR-615-5p, hsa-miR-4439, hsa-miR-3689b-3p, hsa-miR-524-5p, hsa-miR-1255b-2-3p, hsa-miR-571, hsa-miR-302c-3p, hsa-miR-6882-3p, hsa-miR-652-3p, hsa-miR-3174, hsa-miR-4524b-5p, hsa-miR-4472,
hsa-miR-125a-3p, hsa-miR-4512, hsa-miR-520b-3p, hsa-miR-6073, hsa-miR-548b-3p, hsa-miR-6847-3p, hsa-miR-1285-3p, hsa-miR-634, hsa-miR-30b-3p, hsa-miR-23a-5p, hsa-miR-5001-5p, hsa-miR-4804-3p, hsa-miR-136-5p, hsa-miR-371b-5p, hsa-miR-519b-3p, hsa-miR-548p, hsa-miR-613, hsa-miR-6516-3p, hsa-miR-1226-5p, hsa-miR-130b-5p, hsa-miR-520a-5p, hsa-miR-4466, hsa-miR-6867-3p, hsa-miR-516b-5p, hsa-miR-6836-5p,
hsa-miR-216b-3p, hsa-miR-422a, hsa-miR-5089-3p, hsa-miR-6742-5p, hsa-miR-1281, hsa-miR-24-3p, hsa-miR-875-3p, hsa-miR-6776-5p, hsa-miR-342-3p, hsa-miR-107, hsa-miR-2467-3p, hsa-miR-1247-3p, hsa-miR-98-3p, hsa-miR-2114-5p, hsa-miR-6501-3p, hsa-miR-6085, hsa-miR-3185, hsa-miR-6882-5p, hsa-miR-6819-3p, hsa-miR-1295b-3p, hsa-miR-6777-3p, hsa-miR-4763-3p, hsa-miR-3662, hsa-miR-516b-3p, hsa-miR-548m,
hsa-miR-2115-5p, hsa-miR-6842-3p, hsa-miR-3714, hsa-miR-764, hsa-miR-3130-3p, hsa-miR-4633-5p, hsa-miR-224-5p, hsa-miR-6812-5p, hsa-miR-4724-5p, hsa-miR-5589-5p, hsa-miR-6510-5p, hsa-miR-1911-5p, hsa-miR-3140-3p, hsa-miR-7109-3p, hsa-miR-185-3p, hsa-miR-7111-3p, hsa-miR-627-3p, hsa-miR-378a-5p, hsa-miR-6884-3p, hsa-miR-4678, hsa-miR-6753-5p, hsa-miR-2116-3p, hsa-miR-4524a-5p, hsa-miR-570-3p, hsa-miR-106a-3p,
hsa-miR-615-3p, hsa-miR-323b-5p, hsa-miR-299-5p, hsa-miR-548az-5p, hsa-miR-193a-5p, hsa-miR-498-5p, hsa-miR-484, hsa-miR-520f-3p, hsa-miR-7113-5p, hsa-miR-4802-5p, hsa-miR-141-3p, hsa-miR-1914-3p, hsa-miR-3160-3p, hsa-miR-4697-3p, hsa-miR-4640-5p, hsa-miR-6834-5p, hsa-miR-376b-5p, hsa-miR-1295b-5p, hsa-miR-6893-5p, hsa-miR-6865-3p, hsa-miR-3680-5p, hsa-miR-7159-5p, hsa-miR-377-5p, hsa-miR-6728-3p, hsa-miR-6764-5p,
hsa-miR-4308, hsa-miR-4723-3p, hsa-miR-4494, hsa-miR-5589-3p, hsa-miR-4424, hsa-miR-192-3p, hsa-miR-4686, hsa-miR-4487, hsa-miR-935, hsa-miR-6086, hsa-miR-31-5p, hsa-miR-4423-5p, hsa-miR-636, hsa-miR-15a-5p, hsa-miR-3689f, hsa-miR-4783-5p, hsa-miR-4668-3p, hsa-miR-6872-3p, hsa-miR-6871-5p, hsa-miR-5580-5p, hsa-miR-532-5p, hsa-miR-552-3p, hsa-miR-4735-5p, hsa-miR-6755-3p, hsa-miR-6090,
hsa-miR-433-3p, hsa-miR-215-3p, hsa-miR-4270, hsa-miR-6790-5p, hsa-miR-4645-5p, hsa-miR-1229-3p, hsa-miR-6822-3p, hsa-miR-4492, hsa-miR-204-3p, hsa-miR-520d-5p, hsa-miR-564, hsa-miR-6793-5p, hsa-miR-3153, hsa-miR-130b-3p, hsa-miR-4284, hsa-miR-7846-3p, hsa-miR-124-5p, hsa-miR-527, hsa-miR-30e-3p, hsa-miR-4717-5p, hsa-miR-4766-5p, hsa-miR-6820-3p, hsa-miR-122b-3p, hsa-miR-6089, hsa-miR-1271-5p,
hsa-miR-3121-3p, hsa-miR-19b-2-5p, hsa-miR-5091, hsa-miR-4709-3p, hsa-miR-3150a-3p, hsa-miR-5680, hsa-miR-19b-1-5p, hsa-miR-214-3p, hsa-miR-559, hsa-miR-6848-3p, hsa-miR-4705, hsa-miR-6507-5p, hsa-miR-545-3p, hsa-miR-7843-5p, hsa-miR-338-3p, hsa-miR-6502-5p, hsa-miR-3166, hsa-miR-93-3p, hsa-miR-4425, hsa-miR-553, hsa-miR-759, hsa-miR-1277-5p, hsa-miR-25-3p, hsa-miR-219a-1-3p, hsa-miR-3190-5p,
hsa-miR-3613-3p, hsa-miR-6811-3p, hsa-miR-6782-3p, hsa-miR-5094, hsa-miR-6825-5p, hsa-miR-610, hsa-miR-4316, hsa-miR-4638-5p, hsa-miR-126-3p, hsa-miR-570-5p, hsa-miR-505-5p, hsa-miR-4430, hsa-miR-4433b-5p, hsa-miR-204-5p, hsa-miR-181c-3p, hsa-miR-513a-3p, hsa-miR-146b-5p, hsa-miR-320b, hsa-miR-548bb-3p, hsa-miR-210-5p, hsa-miR-1193, hsa-miR-500a-5p, hsa-miR-1283, hsa-miR-514b-3p, hsa-miR-30d-5p,
hsa-miR-4694-5p, hsa-miR-137-3p, hsa-miR-519c-3p, hsa-miR-6864-3p, hsa-miR-6513-3p, hsa-miR-4640-3p, hsa-miR-6832-5p, hsa-let-7b-5p, hsa-miR-122-5p, hsa-miR-4708-3p, hsa-miR-6727-3p, hsa-miR-371a-5p, hsa-miR-603, hsa-miR-3132, hsa-miR-3146, hsa-miR-378h, hsa-miR-4738-3p, hsa-miR-548e-5p, hsa-miR-3921, hsa-miR-361-3p, hsa-miR-6773-5p, hsa-miR-4480, hsa-miR-92b-3p, hsa-miR-1268b, hsa-miR-6827-3p,
hsa-miR-548at-3p, hsa-miR-4666a-3p, hsa-miR-3666, hsa-miR-154-3p, hsa-miR-3940-3p, hsa-miR-6858-3p, hsa-miR-6868-3p, hsa-miR-6165, hsa-miR-629-3p, hsa-miR-514a-3p, hsa-miR-103a-2-5p, hsa-miR-7157-5p, hsa-miR-4298, hsa-miR-4786-5p, hsa-miR-378e, hsa-miR-4524a-3p, hsa-miR-195-5p, hsa-miR-218-5p, hsa-miR-6852-5p, hsa-miR-548x-3p, hsa-miR-4458, hsa-miR-6742-3p, hsa-miR-29b-3p, hsa-miR-1260b, hsa-miR-6818-3p,
hsa-miR-4418, hsa-miR-6837-5p, hsa-miR-939-5p, hsa-miR-6856-3p, hsa-miR-106a-5p, hsa-miR-6756-5p, hsa-miR-548az-3p, hsa-miR-199a-3p, hsa-miR-4264, hsa-miR-4260, hsa-miR-147a, hsa-miR-6781-5p, hsa-miR-6780a-3p, hsa-miR-3668, hsa-miR-4471, hsa-miR-654-3p, hsa-miR-6768-3p, hsa-miR-449c-5p, hsa-miR-145-5p, hsa-miR-495-5p, hsa-miR-375-3p, hsa-miR-302f, hsa-miR-4720-3p, hsa-miR-4303, hsa-miR-200c-3p,
hsa-miR-3192-5p, hsa-miR-4251, hsa-miR-4278, hsa-miR-142-3p, hsa-miR-5196-3p, hsa-miR-888-5p, hsa-miR-6892-3p, hsa-miR-3162-5p, hsa-miR-378b, hsa-miR-4279, hsa-miR-4731-5p, hsa-miR-8073, hsa-miR-5692a, hsa-miR-6816-5p, hsa-miR-4665-5p, hsa-miR-1909-3p, hsa-miR-3978, hsa-miR-1-5p, hsa-miR-423-5p, hsa-miR-1178-5p, hsa-miR-4315, hsa-miR-328-3p, hsa-miR-7856-5p, hsa-miR-5705, hsa-miR-5189-5p,
hsa-miR-6817-3p, hsa-miR-4778-5p, hsa-miR-520c-3p, hsa-miR-1-3p, hsa-miR-1234-3p, hsa-miR-6765-3p, hsa-miR-3667-3p, hsa-miR-6761-5p, hsa-miR-4498, hsa-miR-4700-5p, hsa-miR-7156-5p, hsa-miR-1468-3p, hsa-miR-3182, hsa-miR-548z, hsa-miR-6124, hsa-miR-5196-5p, hsa-miR-454-3p, hsa-miR-766-5p, hsa-miR-6808-5p, hsa-miR-892a, hsa-let-7a-5p, hsa-miR-4318, hsa-miR-3123, hsa-miR-4685-5p, hsa-miR-504-3p,
hsa-miR-5739, hsa-miR-5689, hsa-miR-6790-3p, hsa-miR-653-5p, hsa-miR-509-5p, hsa-miR-557, hsa-miR-194-3p, hsa-miR-301a-5p, hsa-miR-3129-5p, hsa-miR-497-5p, hsa-miR-200a-3p, hsa-miR-6814-5p, hsa-miR-3689d, hsa-miR-4664-5p, hsa-miR-3937, hsa-miR-6749-3p, hsa-miR-103a-3p, hsa-miR-320e, hsa-miR-4646-5p, hsa-miR-5194, hsa-miR-424-3p, hsa-miR-4513, hsa-miR-6769b-5p, hsa-miR-4724-3p, hsa-miR-328-5p,
hsa-miR-499b-5p, hsa-miR-3125, hsa-miR-6804-3p, hsa-miR-93-5p, hsa-miR-196b-3p, hsa-miR-6829-3p, hsa-miR-548at-5p, hsa-miR-424-5p, hsa-miR-873-3p, hsa-miR-6501-5p, hsa-miR-4719, hsa-miR-3942-5p, hsa-miR-6770-5p, hsa-miR-4476, hsa-miR-1203, hsa-miR-875-5p, hsa-miR-129-5p, hsa-miR-601, hsa-miR-4276, hsa-miR-4328, hsa-miR-33a-5p, hsa-miR-135b-5p, hsa-miR-1910-5p, hsa-miR-335-3p, hsa-miR-6846-3p,
hsa-miR-548a-3p, hsa-miR-3943, hsa-miR-215-5p, hsa-miR-4710, hsa-miR-3622b-5p, hsa-miR-3177-5p, hsa-miR-583, hsa-miR-6762-5p, hsa-miR-451b, hsa-miR-128-1-5p, hsa-miR-4514, hsa-miR-451a, hsa-miR-6722-3p, hsa-miR-502-5p, hsa-miR-7162-3p, hsa-miR-365b-3p, hsa-miR-145-3p, hsa-miR-6126, hsa-miR-6817-5p, hsa-miR-298, hsa-miR-6792-5p, hsa-miR-4750-3p, hsa-miR-378f, hsa-miR-3929, hsa-miR-6827-5p,
hsa-miR-7160-5p, hsa-miR-654-5p, hsa-miR-544b, hsa-miR-3609, hsa-miR-6733-5p, hsa-miR-324-5p, hsa-miR-324-3p, hsa-miR-23a-3p, hsa-miR-6754-5p, hsa-miR-30e-5p, hsa-miR-5047, hsa-miR-6511b-5p, hsa-miR-4635, hsa-miR-6865-5p, hsa-miR-2117, hsa-miR-6875-5p, hsa-miR-1470, hsa-miR-1185-1-3p, hsa-miR-1284, hsa-miR-196b-5p, hsa-miR-197-5p, hsa-miR-4695-5p, hsa-miR-548ag, hsa-miR-548ar-3p, hsa-miR-520a-3p,
hsa-miR-5692c, hsa-miR-27a-3p, hsa-miR-4761-3p, hsa-miR-6843-3p, hsa-miR-6801-5p, hsa-miR-4778-3p, hsa-miR-4803, hsa-miR-4739, hsa-miR-18b-5p, hsa-miR-7849-3p, hsa-miR-202-3p, hsa-miR-378d, hsa-miR-4786-3p, hsa-miR-6778-3p, hsa-miR-4770, hsa-miR-6891-3p, hsa-miR-1199-5p, hsa-miR-6516-5p, hsa-miR-4677-5p, hsa-miR-3120-3p, hsa-miR-489-3p, hsa-miR-5000-3p, hsa-miR-3173-3p, hsa-miR-5011-5p, hsa-miR-2053,
hsa-miR-301b-3p, hsa-miR-135a-3p, hsa-miR-1912-3p, hsa-miR-410-3p, hsa-miR-4684-3p, hsa-miR-4329, hsa-miR-6887-5p, hsa-miR-5588-5p, hsa-miR-3127-3p, hsa-miR-5695, hsa-miR-383-5p, hsa-miR-6776-3p, hsa-miR-605-3p, hsa-miR-6729-3p, hsa-miR-4292, hsa-miR-7-1-3p, hsa-miR-6822-5p, hsa-miR-765, hsa-miR-4691-3p, hsa-miR-6895-5p, hsa-miR-6845-3p, hsa-miR-1302, hsa-miR-1973, hsa-miR-1301-5p, hsa-miR-6836-3p,
hsa-miR-612, hsa-miR-6785-5p, hsa-miR-516a-3p, hsa-miR-4703-3p, hsa-miR-1253, hsa-miR-1910-3p, hsa-miR-4793-3p, hsa-miR-429, hsa-miR-8059, hsa-miR-1197, hsa-miR-431-5p, hsa-miR-6859-5p, hsa-miR-3658, hsa-miR-6732-5p, hsa-miR-4727-3p, hsa-miR-4510, hsa-miR-545-5p, hsa-miR-3158-5p, hsa-miR-4756-3p, hsa-miR-4485-5p, hsa-miR-7162-5p, hsa-miR-6730-3p, hsa-miR-4697-5p, hsa-miR-6835-5p, hsa-miR-199b-3p,
hsa-miR-148b-3p, hsa-miR-20b-5p, hsa-miR-5190, hsa-miR-6750-5p, hsa-miR-372-3p, hsa-miR-539-5p, hsa-miR-7153-3p, hsa-miR-30c-1-3p, hsa-miR-548ac, hsa-miR-4709-5p, hsa-miR-1292-3p, hsa-miR-203b-3p, hsa-miR-4295, hsa-miR-342-5p, hsa-miR-101-3p, hsa-miR-548aj-3p, hsa-miR-942-3p, hsa-miR-3136-5p, hsa-miR-518a-5p, hsa-miR-6735-5p, hsa-miR-4735-3p, hsa-miR-3155b, hsa-miR-99a-3p, hsa-miR-6070, hsa-miR-6818-5p,
hsa-miR-6511b-3p, hsa-miR-548l, hsa-miR-7704, hsa-miR-762, hsa-miR-20a-3p, hsa-miR-18a-3p, hsa-miR-3196, hsa-miR-4452, hsa-miR-28-5p, hsa-miR-5006-3p, hsa-miR-5685, hsa-miR-224-3p, hsa-miR-6732-3p, hsa-miR-3133, hsa-miR-4790-3p, hsa-miR-21-5p, hsa-miR-4428, hsa-miR-520d-3p, hsa-miR-548t-5p, hsa-miR-1205, hsa-miR-29a-5p, hsa-miR-488-3p, hsa-miR-548f-3p, hsa-miR-181a-5p, hsa-miR-3177-3p,
hsa-miR-6828-5p, hsa-miR-1225-3p, hsa-miR-8056, hsa-miR-4319, hsa-miR-6885-5p, hsa-miR-7106-5p, hsa-miR-3664-3p, hsa-miR-519d-5p, hsa-miR-3650, hsa-miR-656-3p, hsa-miR-1825, hsa-miR-491-5p, hsa-miR-4305, hsa-miR-3646, hsa-miR-6499-3p, hsa-miR-526b-3p, hsa-miR-1321, hsa-miR-4701-3p, hsa-miR-377-3p, hsa-miR-98-5p, hsa-miR-6088, hsa-miR-769-3p, hsa-miR-548ba, hsa-miR-4282, hsa-miR-331-3p,
hsa-miR-203a-3p, hsa-miR-595, hsa-miR-4287, hsa-miR-16-5p, hsa-miR-4667-3p, hsa-miR-1272, hsa-miR-4775, hsa-miR-19a-5p, hsa-miR-2682-5p, hsa-miR-186-5p, hsa-miR-4795-5p, hsa-miR-5703, hsa-miR-4653-5p, hsa-miR-3119, hsa-miR-6077, hsa-miR-95-3p, hsa-miR-6747-5p, hsa-miR-1237-5p, hsa-miR-8085, hsa-miR-449a, hsa-miR-4257, hsa-miR-17-3p, hsa-miR-381-3p, hsa-miR-34a-5p, hsa-miR-3622b-3p,
hsa-miR-1827, hsa-miR-8055, hsa-miR-26b-3p, hsa-miR-6855-3p, hsa-miR-5694, hsa-miR-4300, hsa-miR-6881-3p, hsa-miR-3679-3p, hsa-miR-4478, hsa-miR-3148, hsa-miR-6734-5p, hsa-miR-7161-3p, hsa-miR-221-3p, hsa-miR-3649, hsa-miR-513a-5p, hsa-miR-663a, hsa-miR-433-5p, hsa-miR-575

microRNA set: endosome membrane (GO:0010008)
